first-degree atrioventricular block
Rattus norvegicus, Rat Genome Database disease ontology annotations

An atrioventricular block that is characterized by prolonged PR interval on electrocardiogram caused by delayed conduction from atria to ventricles through the atrioventricular node.

Identifier: DOID:0050821
Parent terms: is a atrioventricular block
Evidence codes: ISO sequence orthology

Genes annotated directly (2):
- Creld1 (CRELD disulfide isomerase 1): ISO from ClinVar PMID:25741868
- Kcnj16 (potassium inwardly-rectifying channel, subfamily J, member 16): ISO from ClinVar PMID:25741868
